# vacuole

Organism: Homo sapiens
Source: Harmonizome dataset LOCATE Predicted Protein Localization Annotations
Set type: cellular component
Association: protein-cellular component associations by sequence similarity to localization sequences
Measurement: association by computational motif search

A closed structure, found only in eukaryotic cells, that is completely surrounded by unit membrane and contains liquid material. Cells contain one or several vacuoles, that may have different functions from each other. Vacuoles have a diverse array of functions. They can act as a storage organelle for nutrients or waste products, as a degradative compartment, as a cost-effective way of increasing cell size, and as a homeostatic regulator controlling both turgor pressure and pH of the cytosol. (Gene Ontology, GO_0005773)

Genes (1715):
A1BG A2ML1 A3GALT2 A4GALT ABCA1 ABCA2 ABCA7 ABCB6 ABCB8 ABCC10 ABCD1P5 ABCD4 ABHD1 ABHD11 ABHD12 ABHD12B ABHD14A ABHD15 ABHD16A ABHD17A ABHD17AP3 ABHD17C ABHD3 ABHD6 ABHD8
ACAA1 ACE ACHE ACP2 ACP3 ACP4 ACP5 ACP6 ACP7 ACSS1 ACTL10 ACTMAP ADAM11 ADAM12 ADAM15 ADAM32 ADAM33 ADAM9 ADAMTS13 ADAMTS16 ADAMTS7 ADAMTS9 ADAMTSL4 ADARB2-AS1 ADCY1
ADGRA2 ADGRA3 ADGRB1 ADGRE4P ADHFE1 ADIG ADM2 ADORA2A ADPGK ADRA2C AFDN-DT AGA AGER AGPAT2 AGPAT3 AGTRAP AHCTF1 AIFM3 AKAP1 ALAD ALG14 ALG1L1P ALG1L8P ALG3 ALK
ALPI ALPK3 AMACR AMELY AMHR2 AMIGO1 AMIGO2 AMN AMTN ANAPC2 ANGEL2 ANGPTL4 ANKLE1 ANKLE2 ANKRD34A ANO7 ANTXR2 ANTXRL AP5B1 AP5M1 APCDD1 APCDD1L APLP1 APLP2 APOC4
APP AQP10 AQP11 ARHGAP22 ARHGAP33 ARHGEF40 ARID1A ARID5A ARL6IP6 ARMC5 ARSA ARSB ARSD ARSF ARSJ ARSK ARSL ARV1 ASAH1 ASB16-AS1 ASIC3 ASIC4 ASPG ASRGL1 ASTN1
ATF5 ATG4B ATG9B ATOSB ATP4B ATP6AP1 ATP9A ATRAID ATRN ATRNL1 AXIN2 AXL B2M B3GALNT2 B3GNT1 B3GNT6 B4GALT3 B4GALT7 BACE1 BACE2 BAGE BAK1 BANP BATF2 BBC3
BCAN BCL2L12 BCL7B BEAN1 BET1L BGN BHLHE41 BID BMPR2 BOLA1 BOLA3 BRAT1 BSCL2 BST1 BTN1A1 BTN2A3P C10orf143 C11orf21 C11orf87 C16orf54 C16orf89 C19orf38 C19orf48P C1orf122 C1ORF134
C1orf159 C1orf167 C1orf53 C1orf56 C1QTNF12 C1QTNF3 C1QTNF8 C1RL-AS1 C2 C20orf141 C20orf173 C21orf58 C2orf69 C2orf72 C3orf80 C6orf120 C6orf136 C6orf15 C6orf58 C8ORF60 C8orf82 C9orf163 CACNA1I CACNA2D2 CACNA2D4
CALCRL CAPN10 CAPN8 CAPNS1 CARD9 CARNMT1 CARNS1 CATSPERD CATSPERG CCDC107 CCDC120 CCDC136 CCDC142 CCDC3 CCDC34 CCL21 CCN4 CCNJL CCNYL3 CD14 CD160 CD19 CD1D CD200 CD200R1
CD24P4 CD276 CD28 CD300E CD48 CD55 CD58 CD6 CD68 CD81 CD84 CD99 CD99L2 CDC14C CDC42BPG CDH26 CDHR2 CDHR5 CDIPT CDKN1C CDKN2A CDON CDSN CEACAM21 CEACAM3
CEACAM5 CEACAM7 CEL CELA3B CENPBD2P CERCAM CERS1 CFAP144P1 CGB1 CHADL CHCHD2P6 CHI3L1 CHI3L2 CHIAP2 CHID1 CHIT1 CHPF2 CHRD CHRNA2 CHST13 CHST14 CHST2 CHST5 CHST6 CHSY3
CIAO3 CIBAR1 CILP2 CIMAP1B CIMAP1D CLCC1 CLCF1 CLDN12 CLDN17 CLDN23 CLDN24 CLEC11A CLEC14A CLN3 CLN5 CLPSL2 CLSTN3 CMPK2 CMTM4 CNNM3 CNPY2 CNPY4 CNTNAP1 CNTNAP2 CNTNAP3
CNTNAP3B CNTNAP5 COL11A2 COL12A1 COL16A1 COL18A1 COL20A1 COL2A1 COL4A1 COL4A2 COL4A3 COL4A4 COL4A6 COL5A1 COL9A1 COLCA1 COLEC11 COMMD9 COMT COMTD1 COP1 COQ2 COQ5 COQ8B COQ9
COX18 CPAMD8 CPEB2-DT CPLX2 CPN2 CPNE2 CPNE7 CPTP CPVL CPZ CR1 CR1L CRAMP1 CRB2 CREB3L1 CREG1 CREG2 CRELD1 CRELD2 CRISPLD2 CRLF2 CRTAC1 CRTAP CRY2 CSF1
CSF2RB CSGALNACT1 CSMD1 CSPG5 CST7 CST9 CT55 CTAG2 CTBS CTDSP1 CTHRC1 CTSA CTSB CTSC CTSD CTSE CTSF CTSH CTSK CTSL CTSO CTSS CTSV CTSW CTSZ
CXCL16 CYBC1 CYP11B1 CYP21A2 CYP4A11 CYP4F12 CYYR1 DACT2 DALRD3 DCBLD2 DDO DDOST DDR1 DEFB104A DEFB109B DEFB124 DEFB135 DENND4B DENND6B DGCR2 DHH DICER1 DIO3OS DIPK1B DIPK1C
DIPK2B DLAT DLEC1 DLEU7 DLK1 DMAC2 DMKN DNAAF9 DNASE2 DNASE2B DNER DNLZ DOK3 DOK7 DPEP1 DPEP2 DPP4 DPP6 DPP7 DPT DPY19L1 DTX2 DUOX1 DUSP5P1 DUX4L17
DUXAP9 ECM1 ECRG4 EIF3J-DT ELAPOR1 ELFN1 ELFN2 ELN ELP5 EMC10 EME2 EML1 EML3 EML5 EML6 ENDOD1 ENGASE ENPP6 ENTPD8 ENTREP3 EPB41L4A-AS1 EPDR1 EPHA10 EPHA6 EPHB2
EPHB6 EPHX3 EPHX4 EPOP EPX ERBB4 ERI3 ERN1 ERVFRD-1 ESS2 ETFBKMT EXD2 F11R FA2H FAAP20 FAM120C FAM170B FAM171A2 FAM181B FAM185A FAM187B FAM201A FAM215B FAM218A FAM222A
FAM222B FAM223A FAM30A FAM3B FAM86B2 FAM86C2P FAM87B FAM89A FAM89B FAM99A FBLN1 FBLN2 FBN1 FBN3 FBRSL1 FCAR FCER1A FCGBP FCGR2B FCGR2C FCGR3A FCGR3B FCRL1 FCRL2 FCRL3
FCRL4 FCRL5 FCRL6 FCRLA FCRLB FETUB FGF20 FGF5 FGFR2 FGFR3 FGFR4 FHIP1B FIBCD1 FITM1 FITM2 FJX1 FKBP10 FLJ20712 FLT3LG FLYWCH1 FMC1-LUC7L2 FN1 FOLH1 FOLR2 FOXRED1
FPGS FRAS1 FRMPD2 FRRS1L FSHR FSTL4 FUCA1 FUCA2 FUZ FZD5 GAA GAB4 GAK GAL3ST4 GALC GALNS GALNT10 GAMT GANAB GAS1 GAS6 GAS6-AS1 GATD1 GBA1 GBA2
GBGT1 GDPD2 GFRA3 GGT2P GGT4P GGT5 GGT8P GHDC GHRHR GID4 GLA GLB1 GLB1L GLB1L2 GLIPR1L2 GLMP GLS2 GLTPD2 GM2A GML GMNC GNLY GNRH2 GNS GP1BA
GP6 GPAA1 GPAT2 GPC1 GPC2 GPC3 GPC5 GPER1 GPLD1 GPR137 GPR137B GPR143 GPR157 GPR158 GPR179 GPR75-ASB3 GPX7 GRIA3 GRIFIN GRM6 GSG1L GTF3C2 GTPBP3 GUK1 GUSB
GUSBP3 GUSBP4 GXYLT1 GZMB H6PD HACD1 HACL2 HAUS5 HCFC1 HCFC1R1 HCG27 HCG4 HCG4B HCRT HDHD5 HELZ2 HEPH HERPUD1 HEXA HEXB HEXD HFE HGF HGSNAT HHATL
HHIP-AS1 HHIPL1 HIF3A HIP1R HJV HLA-B HLA-C HLA-DMB HLA-DOA HLA-DOB HLA-DPA1 HLA-DPB1 HLA-DQA1 HLA-DQA2 HLA-DQB2 HLA-DRB1 HLA-DRB3 HLA-DRB5 HLA-E HLA-F HLA-G HLA-J HNRNPUL1 HOGA1 HP
HPDL HPSE2 HRCT1 HRK HS3ST2 HS3ST3B1 HSD17B1 HSD17B8 HSPA12A HSPG2 HYAL1 HYAL2 HYAL3 IDS IDUA IFI30 IFNGR2 IFNL1 IFNLR1 IGF2R IGFLR1 IGHM IGLL3P IGLON5 IGSF8
IGSF9B IHH IL10RA IL10RB IL11RA IL13RA1 IL15RA IL17RA IL17RB IL17RC IL17RD IL17RE IL18BP IL1R2 IL20RA IL21R IL22RA1 IL23A IL24 IL2RB IL2RG IL3RA IL4R IL6R IL9RP2
ILDR1 ILDR2 INHBB INHBE INPP5J INPPL1 INSIG1 INTS5 IRF2BP1 IRF2BPL IRF3 IRGQ IRX2-DT ISCA2 ISM2 ISOC2 ITGA2B ITGA4 ITGA7 ITGB3 ITPRIPL2 IZUMO1R IZUMO2 IZUMO4 JAG2
JMJD7-PLA2G4B JMJD8 JOSD2 KAZALD1 KBTBD13 KCNG2 KCNJ5-AS1 KCNK17 KCNK7 KCNQ1 KCP KDM8 KIAA0319 KIAA2013 KIF1A KIFC2 KIR2DL1 KIR2DL2 KIR2DL3 KIR2DS1 KIR2DS2 KIR2DS4 KIR3DL2 KIR3DL3 KIR3DS1
KIRREL2 KLHDC9 KLHL29 KLK1 KLK10 KLK14 KLK15 KLK3 KLK8 KLK9 KNCN KRAS KREMEN1 KRT10-AS1 KRTCAP3 L1CAM L2HGDH LAG3 LAGE3 LAIR1 LAIR2 LAMA2 LAMA3 LAMA4 LAMC3
LAMP1 LAMTOR2 LAPTM4A LAPTM4B LAPTM5 LAT LAT2 LAYN LCN10 LCN12 LETMD1 LFNG LGI3 LGI4 LHCGR LHFPL1 LHFPL3 LHFPL6 LHX3 LIAS LILRA1 LILRA2 LILRA3 LILRA4 LILRA5
LILRA6 LILRB1 LILRB3 LILRB4 LILRB5 LIME1 LINC00200 LINC00315 LINC00452 LINC00479 LINC00482 LINC00575 LINC00954 LINC01002 LINC01019 LINC01104 LINC01168 LINC01446 LINC02167 LINC02210 LINC02870 LINC02872 LINC02875 LINC02897 LINC02898
LINC02907 LINC02908 LIPA LIPF LIPJ LIPT2 LMF2 LMTK1 LOC101930072 LOC102725035 LOC145837 LOC150776 LOC283804 LOC284009 LOC286177 LOC343052 LOC389033 LOC390705 LOC400655 LOC400879 LOC401068 LOC401220 LOC401317 LOC401357 LOC401442
LOC402634 LOC440330 LOC441241 LOC441268 LOC441956 LOC442293 LOC642366 LOC642502 LOC642648 LOC643085 LOC644554 LOC644794 LOC644852 LOC645852 LOC646071 LOC646862 LOC647983 LOC648761 LOC649294 LOC653160 LOC727799 LPA LPO LRIG1 LRIG2
LRP12 LRP1B LRP5 LRP8 LRRC14 LRRC15 LRRC25 LRRC26 LRRC37A LRRC37A3 LRRC41 LRRC56 LRRK1 LRRN2 LRRN4 LRTM1 LSM14B LSS LTA LTB LTBP1 LTBP3 LTBP4 LTF LTK
LY6G5C LY9 LYG1 LYPD1 LYPD3 LYPD5 LYSMD4 M6PR MADCAM1 MAMDC2 MAN2B1 MAN2B2 MAN2C1 MANBA MANEAL MAP1S MAP6D1 MARS1 MASP2 MATN3 MATN4 MBOAT7 MBTPS1 MCHR1 MCM3AP
MCOLN1 MCU MCUR1 MDGA1 MED16 MED20 MED25 MEGF6 MESP2 MEST METRN METRNL METTL17 METTL23 METTL24 MFNG MFSD12 MGAM MIA3 MIB2 MICA MIMS2 MINPP1 MIR663AHG MLLT11
MMP15 MMP17 MMP25 MMP28 MMRN2 MMS19 MOCOS MOG MPIG6B MPL MPO MPPE1 MPV17L MPV17L2 MPZ MROH6 MRPL37 MRPL52 MRPL55 MRPS14 MRPS16 MRPS18A MRPS24 MRPS5 MRS2
MS4A10 MSH5 MSLN MSLNL MSRA MSRB2 MST1R MSTO1 MTARC1 MTARC2 MTCH1 MTFP1 MTG2 MTMR11 MTMR14 MTX3 MUC1 MUC2 MUC6 MXRA8 MYEOV MYG1 MYMK MYOC MYORG
MZB1 NAAA NAALADL1 NADK NAGA NAGLU NAGPA NAGS NANOS1 NAPSA NAT9 NAXE NBR2 NCKAP5L NCR1 NCSTN NDC1 NDFIP1 NDFIP2 NDRG4 NDST1 NDUFAF5 NDUFAF6 NDUFAF8 NDUFB11
NDUFB2 NDUFS7 NECAB3 NECTIN4 NEDD4 NEU1 NEU4 NFAM1 NFASC NHLRC3 NID2 NIPA1 NKAIN1 NKAIN3 NKAIN4 NKG7 NKX6-3 NLGN1 NLGN4X NLRP12 NMU NOC4L NOCT NOL9 NOS1AP
NOTCH4 NOTUM NOXA1 NPC1 NPC1L1 NPDC1 NPEPL1 NPFF NPNT NPPB NPTX1 NRARP NRBP2 NRM NRXN1 NRXN2 NRXN3 NSUN4 NSUN5P2 NT5M NTAN1 NTN1 NTN4 NTRK1 NUDT16L1
NUDT18 NUDT6 NUP133 NUP160 NUP43 NUS1 NUTM2B NUTM2E NUTM2G NXF4 NXPH1 NXPH2 NXPH3 NXPH4 OASL OGG1 OLFM1 OLFML3 OPLAH OPRL1 OSCAR OSGIN1 OTOG OTOP1 OTOS
OTUD7A OVCH1 OVGP1 OXLD1 OXTR P2RX2 P2RX6 P3H1 P3H3 P4HB PABPN1L PADI4 PAEP PAK6-AS1 PANK1 PANX3 PAOX PAPLN PAQR6 PAQR7 PAQR8 PAQR9 PARP10 PCBP3 PCDHGC5
PCNX4 PCSK1 PCSK1N PCSK6 PCSK7 PCYOX1 PCYOX1L PDCD2 PDCD2L PDE4A PDGFRA PDPK1 PDSS2 PDXK PDZK1IP1 PELP1 PEX7 PGA3 PGA4 PGA5 PGAP2 PGAP3 PGAP4 PGAP6 PGC
PGGHG PGS1 PHGR1 PHOSPHO1 PHTF2 PIANP PIDD1 PIGB PIGG PIGQ PIGT PIK3CD-AS1 PIK3IP1 PKD1 PKHD1L1 PKMYT1 PLA2G4B PLA2G4F PLAC9 PLBD1 PLBD2 PLCH2 PLD4 PLET1 PLPPR5
PLXNB1 PLXNB2 PMEL PNMA3 PODNL1 POFUT1 POFUT2 POFUT4 PPA2 PPIL6 PPIP5K1 PPM1K PPOX PPP1R13L PPP1R3D PPP3CB PPP6C PPT1 PPT2 PPTC7 PRAF2 PRAMEF12 PRAMEF19 PRAMEF2 PRAMEF22
PRAMEF5 PRAMEF6 PRCP PRDM13 PRDM16-DT PRLH PRND PROCR PRODH2 PROM1 PROM2 PRR34 PRRT3 PRRT4 PRSS16 PRSS27 PRSS33 PRSS47P PRSS48 PRSS53 PRSS54 PRSS56 PRSS8 PSG1 PSG3
PSG5 PSG9 PSMF1 PSPHP1 PTCH2 PTCRA PTGS1 PTH2 PTOV1 PTPRH PTPRJ PTPRM PTPRN2 PTPRT PTPRU PVR PVT1 PXDN PXMP4 PYGO2 PYY3 QPRT QRFP QSOX2 QTRT1
RAB12 RAB36 RAD21-AS1 RAD51D RAET1E RAET1G RAET1L RARG RASAL3 RASD2 RASL10A RBFA RBM14 RBM38 RDH11 REG4 RELN REN REREP3 RESP18 RET RETREG2 RFT1 RGMA RHCE
RHD RHOD RHOV RIPPLY1 RLN3 RNASE13 RNASEK RNASET2 RNF215 ROBO4 ROM1 RP9P RPL13AP7 RPLP0P9 RPS6KL1 RPSAP47 RSPH9 RTBDN RTL8A RTN4R RTN4RL1 RTN4RL2 RTP1 RUMY2 RUSF1
SAA3P SACK1E SARAF SARDH SAT2 SAXO5 SBF1 SBF2-AS1 SBSN SCAMP4 SCAP SCARB1 SCARB2 SCARF2 SCFV SCNN1D SCPEP1 SCRN2 SCUBE1 SCUBE2 SDHAP2 SDHC SDHD SEC14L5 SECTM1
SEL1L SEMA3B SEMA4A SEMA4B SEMA4G SEMA6B SEPTIN12 SEPTIN9 SERINC4 SERPINA2 SERPINA3 SERPINE1 SERTAD4-AS1 SEZ6 SEZ6L SF1 SFI1 SFTPA1 SFTPA2 SFTPB SGSH SH2B2 SH2D5 SH3GLB2 SH3TC1
SHANK2-AS3 SHARPIN SHISA2 SHISA3 SHISA4 SHISA5 SHISA8 SHROOM1 SI SIAE SIDT1 SIDT2 SIGIRR SIGLEC1 SIGLEC5 SIGLEC6 SIGMAR1 SIRPA SIRPB1 SIRPB2 SIRPD SIRT3 SIT1 SKOR1 SLAMF7
SLAMF8 SLAMF9 SLC13A3 SLC13A4 SLC15A3 SLC15A4 SLC17A9 SLC22A12 SLC22A23 SLC22A31 SLC23A3 SLC25A47 SLC27A1 SLC27A4 SLC29A4P1 SLC2A1 SLC2A13 SLC2A4RG SLC2A8 SLC35A4 SLC35B2 SLC35D3 SLC35E3 SLC35E4 SLC35H1
SLC36A3 SLC38A5 SLC39A2 SLC39A4 SLC43A2 SLC47A2 SLC49A3 SLC52A1 SLC52A2 SLC60A1 SLC66A2 SLC66A3 SLC67A1-AS SLC68A1 SLC7A4 SLC8A1 SLC8B1 SLIT1 SLIT2 SLIT3 SLITRK5 SLX1A SMA4 SMIM10L2A SMPD1
SMPD4 SMPD5 SMPDL3A SMPDL3B SMR3A SNAP47 SNAPC4 SNED1 SNHG29 SNORC SNURF SOD2 SOFU1 SORCS1 SORCS2 SORT1 SOWAHD SPACA1 SPAG11B SPATA20 SPATA31B1P SPATA31F2P SPEG SPEM1 SPG7
SPHK2 SPINT3 SPOCK2 SPPL2B SPR SPRED3 SPRING1 SPRN SPRYD7 SRD5A2 SRL SRXN1 SS18L1 SSC4D SSC5D SSPOP SSR2 SSR4 SSUH2 ST3GAL3 ST8SIA1 STARD7-AS1 STMN3 STMP1 STOX1
STRA6 STRC SUFU SULF2 SULT1A4 SUMF2 SUPT4H1 SUSD1 SUSD3 SWSAP1 SYNE4 SYNGR3 SYNRG SYT15 SYT8 SYTL1 TACR2 TAF1C TAF1D TAFA3 TAFA4 TAOK2 TAP1 TAP2 TAPBP
TAPBPL TASP1 TBC1D27P TCTA TCTN1 TCTN2 TCTN3 TDRD10 TDRD6 TEDC1 TEDC2 TEDDM1 TEK TEPSIN TERT TEX264 THADA THEM4 THEMIS2 THOC3 THOC6 THPO THSD7A THY1 TIMM23
TIMP3 TINAGL1 TINF2 TLCD1 TLCD3A TLE1 TLL2 TLR9 TM2D1 TM2D2 TM4SF19 TM6SF2 TM7SF2 TM9SF1 TM9SF2 TM9SF3 TMEM102 TMEM107 TMEM11 TMEM115 TMEM119 TMEM121 TMEM121B TMEM127 TMEM128
TMEM130 TMEM131 TMEM132A TMEM132C TMEM132E TMEM143 TMEM145 TMEM14C TMEM150A TMEM151B TMEM158 TMEM160 TMEM177 TMEM178A TMEM179B TMEM181 TMEM186 TMEM190 TMEM201 TMEM204 TMEM218 TMEM219 TMEM220 TMEM222 TMEM223
TMEM234 TMEM235 TMEM238 TMEM245 TMEM25 TMEM250 TMEM252 TMEM256 TMEM260 TMEM268 TMEM270 TMEM39A TMEM41A TMEM52 TMEM54 TMEM59 TMEM59L TMEM61 TMEM67 TMEM82 TMEM86B TMEM89 TMEM9 TMEM91 TMEM92
TMEM9B TMIGD2 TMPRSS12 TNC TNFRSF10A TNFRSF10A-DT TNFRSF12A TNFRSF14 TNFRSF25 TNFRSF6B TNXB TOR3A TP53AIP1 TP53I13 TP53TG3 TPP1 TPSB2 TPSD1 TRABD2A TRABD2B TRAF3IP2-AS1 TREH TREML1 TREML3P TREML4
TRHDE-AS1 TRIL TRIM14 TRIM16 TRMT44 TRMT61B TRRAP TSKU TSPAN32 TSPO TSPO2 TTC39A TTTY5 TTYH1 TTYH2 TTYH3 TXNRD2 TYROBP TYSND1 UBALD1 UBAP2 UBD UCHL5 UCN2 UCP3
ULBP2 UMODL1 UNC93B1 UNC93B6 UPK3A UPK3B UQCC4 USP22 USP40 USP43 VARS1 VARS2 VASN VDAC2 VGF VKORC1 VKORC1L1 VMO1 VPS29 VSIG10 VSIG10L VSIR VSTM2L VSTM4 VSTM5
VWA5B2 VWA7 VWF WDR27 WDR43 WDR45 WDR90 WFIKKN1 WNT1 WNT4 WNT9A WTIP XG XKR5 XKR8 XPNPEP3 XYLT1 YIF1B YPEL3 YRDC ZACN ZAN ZBED1 ZBTB32 ZC3H12D
ZDHHC16 ZDHHC20 ZDHHC8 ZFTRAF1 ZG16 ZG16B ZMAT1 ZNF395 ZNF488 ZNF503 ZNF503-AS2 ZNF557 ZNF815P ZPBP ZXDC

Link: http://locate.imb.uq.edu.au/searchpages/HumanGO:0005773.shtml
